# Synaptophysins (SYP)

Organism: Homo sapiens
Source: HGNC gene groups

Members (4):
SYNPR, SYP, SYPL1, SYPL2

Identifier: HGNC group 1476
Parent terms: subgroup of Tetraspan vesicle membrane proteins
